cell projection membrane
Gallus gallus, Gene Ontology annotations

The portion of the plasma membrane surrounding a plasma membrane bounded cell surface projection.

Identifier: GO:0031253
Parent terms: is a plasma membrane region; part of plasma membrane bounded cell projection
Child terms with annotated genes: lamellipodium membrane (14); pseudopodium membrane (1); brush border membrane (27); filopodium membrane (11); microvillus membrane (16); ruffle membrane (57); neuron projection membrane (30); muscle cell projection membrane (3); ciliary membrane (46)
Aspect: cellular component
Evidence codes: IEA electronic annotation

Genes annotated directly: located in, IEA (7):
DLG1 P2RY12 CTNNB1 MAPRE1 RAB35 BVES DMTN

Further genes annotated to more specific terms (187):
SLC7A9, AIF1L, BBS7, SSTR3, GABRE, PDE6C, ITGB3, SLC28A3, SLC7A11, SLC38A4, SLC1A2, SLC9A3R1, ANTXR1, RAC1, ARL13B, TMEM67, GUCA1A, SPTBN1, TMEM231, GNAT2, PLA2G4F, PDXP, EHD3, NCKAP1, GABRA6,
CNTNAP2, EPS15, A0A8V0YTN5, AQP1, MYO6, A0A8V1ABB1, MFSD10, INPP5K, ARPC1A, ADCY3, FAM107A, DPP4, MTSS1L, CNGA4, A0A8V0Z118, SLC11A2, PLB1, DLC1, TESC, PROM2, PACSIN1, TRPV1, PKD2L1, LRP2, ATP6AP2,
PSD, PPP1R19B, RHO, ATP6V0A4, A0A8V0ZI40, PALM, GNA12, KANK1, ITGB1, A0A8V1AK15, SLC9A3, BBS5, SLC7A5, SHISA8, CD36, SLC3A1, EPS8L2, CRY2, GRK2, PIP5K1A, SRC, C2CD5, GPER1, PTCH1, SLC22A5,
PSD2, SYNE2, PLEKHA1, PLEK2, ARPC2, AMN, AMN1, GNA13, SLC26A6, IQCE, SYNJ2, RAB40B, PLEKHO1, USH2A, BBS4, UTRN, ARHGEF2, CDHR1, BMX, APPL2, TSPEAR, SEPTIN2L, B4GALT1, KCNC2, PLCG2,
GABRA1, AKAP5, RAP2A, ITGAV, PDE6H, PACSIN2, HIP1R, LOC101750560, FAP, ADGRV1, EGFR, THEM4, SPATA13, SEPTIN2, APC2, EPS8, ADAM17, TLN1, PODXL, RIPOR2, PTPRJ, CDHR2, FZD9, KCNC1, SHISA6,
GABRG1, JCAD, CLTB, ARL13A, APC, CRY1, PSD3, TMEM27, BBS2, CNGA1, SGCE, PLXND1, MACF1, PROM1L, EPB41L5, SMO, PROM1, KCNB1, ANK3, ERBB2, SH3BGRL3, LIMA1, CUBN, SH3YL1, SLC6A6,
GPR161, MTMR9, PLCG1L, GAP43, SHISA9, ARF6, LAMP5, SNAP29, A0A8V0Y409, RAB25, SLC6A19, SLC6A18, ITGA3, GABRA3, CYBRD1, DRD2, CLCN2, GABRG2, KCNC4, PLCG1, FGR, GUCA1C, DMD, TMEM17, LOC107050775,
DAGLA, SCNN1A, MYO1C, MC4R, SLC39A6, EFCAB7, EVC2, EEF1A1, WWC1, GABRA5, CA4, GABRA4
